Gene set: GOBP_REGULATION_OF_TRANSLATIONAL_INITIATION_IN_RESPONSE_TO_STRESS
Species: Homo sapiens
Database: MSigDB 2026.2.Hs, GO biological process
Description: regulation of translational initiation in response to stress
Exact source: GO:0043558

Members (9):
DNAJC3, EIF2AK3, EIF2AK4, IMPACT, NCK1, NCK2, PML, PPP1CA, PPP1R15A
